# CEREBROSPINAL AB1-42 LEVELS IN ALZHEIMERS DISEASE DEMENTIA

Organism: Homo sapiens
Source: Enrichr library GWAS Catalog 2025
Set type: genes mapped to variants associated with a trait
Resource: https://www.ebi.ac.uk/gwas

Genes (15):
APOC1, APOC2, APOC4, APOE, BCAM, CBLC, CLPTM1, EGR1, ETF1, HSPA9, KDM3B, NECTIN2, REEP2, SUCLG2, TOMM40
